Increased circulating gonadotropin level
Homo sapiens, Human Phenotype Ontology gene annotations

Overproduction of gonadotropins (FSH, LH) by the anterior pituitary gland.

Identifier: HP:0000837
Synonyms: Elevated gonadotropins; Elevated serum gonadotropins; Gonadotropin excess
Parent terms: is a Hyperpituitarism; is a Abnormal circulating gonadotropin concentration
Child terms with annotated genes: Elevated circulating follicle stimulating hormone level (62); Elevated circulating luteinizing hormone level (47)

Genes with this phenotype in their diseases (67):
- GATA4 (GATA binding protein 4): 46,XY partial gonadal dysgenesis (ORPHA:251510, very frequent)
- SOX9 (SRY-box transcription factor 9): 46,XY partial gonadal dysgenesis (ORPHA:251510, very frequent)
- ZFPM2 (zinc finger protein, FOG family member 2): 46,XY partial gonadal dysgenesis (ORPHA:251510, very frequent)
- KLHL10 (kelch like family member 10): Male infertility with azoospermia or oligozoospermia due to single gene mutation (ORPHA:399805, very frequent)
- LHCGR (luteinizing hormone/choriogonadotropin receptor): Leydig cell hypoplasia, type 1 (OMIM:238320)
- FMR1 (fragile X messenger ribonucleoprotein 1): premature ovarian failure 1 (OMIM:311360)
- SHOC1 (shortage in chiasmata 1): Male infertility with azoospermia or oligozoospermia due to single gene mutation (ORPHA:399805, very frequent)
- MSH5 (mutS homolog 5): Male infertility with azoospermia or oligozoospermia due to single gene mutation (ORPHA:399805, very frequent)
- MOV10L1 (Mov10 like RNA helicase 1): Male infertility with azoospermia or oligozoospermia due to single gene mutation (ORPHA:399805, very frequent)
- RBBP7 (RB binding protein 7, chromatin remodeling factor): Male infertility with azoospermia or oligozoospermia due to single gene mutation (ORPHA:399805, very frequent)
- ZSWIM7 (zinc finger SWIM-type containing 7): 46,XX gonadal dysgenesis (ORPHA:243, very frequent); Male infertility with azoospermia or oligozoospermia due to single gene mutation (ORPHA:399805, very frequent)
- TDRD9 (tudor domain containing 9): Male infertility with azoospermia or oligozoospermia due to single gene mutation (ORPHA:399805, very frequent)
- CT55 (cancer/testis antigen 55): Male infertility with azoospermia or oligozoospermia due to single gene mutation (ORPHA:399805, very frequent)
- SPIDR (scaffold protein involved in DNA repair): 46,XX gonadal dysgenesis (ORPHA:243, very frequent)
- POLA1 (DNA polymerase alpha 1, catalytic subunit): X-linked intellectual disability, Van Esch type (ORPHA:163976, frequent)
- FIGLA (folliculogenesis specific bHLH transcription factor): 46,XX gonadal dysgenesis (ORPHA:243, very frequent)
- CYP17A1 (cytochrome P450 family 17 subfamily A member 1): Congenital adrenal hyperplasia due to 17-alpha-hydroxylase deficiency (ORPHA:90793, very frequent)
- TAF4B (TATA-box binding protein associated factor 4b): Male infertility with azoospermia or oligozoospermia due to single gene mutation (ORPHA:399805, very frequent)
- ZMYND15 (zinc finger MYND-type containing 15): Male infertility with azoospermia or oligozoospermia due to single gene mutation (ORPHA:399805, very frequent)
- DNHD1 (dynein heavy chain domain 1): Male infertility with azoospermia or oligozoospermia due to single gene mutation (ORPHA:399805, very frequent)
- GCNA (germ cell nuclear acidic peptidase): Male infertility with azoospermia or oligozoospermia due to single gene mutation (ORPHA:399805, very frequent)
- BNC1 (basonuclin zinc finger protein 1): 46,XX gonadal dysgenesis (ORPHA:243, very frequent)
- PSMC3IP (PSMC3 interacting protein): 46,XX gonadal dysgenesis (ORPHA:243, very frequent)
- DNAH10 (dynein axonemal heavy chain 10): Male infertility with azoospermia or oligozoospermia due to single gene mutation (ORPHA:399805, very frequent)
- TERB1 (telomere repeat binding bouquet formation protein 1): Male infertility with azoospermia or oligozoospermia due to single gene mutation (ORPHA:399805, very frequent)
- NR0B1 (nuclear receptor subfamily 0 group B member 1): 46,XY partial gonadal dysgenesis (ORPHA:251510, very frequent)
- CFTR (CF transmembrane conductance regulator): Male infertility with azoospermia or oligozoospermia due to single gene mutation (ORPHA:399805, very frequent)
- TERB2 (telomere repeat binding bouquet formation protein 2): Male infertility with azoospermia or oligozoospermia due to single gene mutation (ORPHA:399805, very frequent)
- TEX14 (testis expressed 14, intercellular bridge forming factor): Male infertility with azoospermia or oligozoospermia due to single gene mutation (ORPHA:399805, very frequent)
- SOHLH1 (spermatogenesis and oogenesis specific basic helix-loop-helix 1): Male infertility with azoospermia or oligozoospermia due to single gene mutation (ORPHA:399805, very frequent)
- FBXO43 (F-box protein 43): Male infertility with azoospermia or oligozoospermia due to single gene mutation (ORPHA:399805, very frequent)
- FANCM (FA complementation group M): Male infertility with azoospermia or oligozoospermia due to single gene mutation (ORPHA:399805, very frequent)
- HSD17B4 (hydroxysteroid 17-beta dehydrogenase 4): Perrault syndrome 1 (OMIM:233400)
- DHH (desert hedgehog signaling molecule): 46,XY gonadal dysgenesis-motor and sensory neuropathy syndrome (ORPHA:168563, very frequent)
- PNLDC1 (PARN like ribonuclease domain containing exonuclease 1): Male infertility with azoospermia or oligozoospermia due to single gene mutation (ORPHA:399805, very frequent)
- SRY (sex determining region Y): 45,X/46,XY mixed gonadal dysgenesis (ORPHA:1772, frequent); 46,XY partial gonadal dysgenesis (ORPHA:251510, very frequent)
- POLR3H (RNA polymerase III subunit H): 46,XX gonadal dysgenesis (ORPHA:243, very frequent)
- MRPS22 (mitochondrial ribosomal protein S22): 46,XX gonadal dysgenesis (ORPHA:243, very frequent)
- WT1 (WT1 transcription factor): Frasier syndrome (ORPHA:347, very frequent); 46,XY partial gonadal dysgenesis (ORPHA:251510, very frequent)
- SYCE1 (synaptonemal complex central element protein 1): Male infertility with azoospermia or oligozoospermia due to single gene mutation (ORPHA:399805, very frequent)
- NANOS1 (nanos C2HC-type zinc finger 1): Male infertility with azoospermia or oligozoospermia due to single gene mutation (ORPHA:399805, very frequent)
- TEX15 (testis expressed 15, meiosis and synapsis associated): Male infertility with azoospermia or oligozoospermia due to single gene mutation (ORPHA:399805, very frequent)
- MAP3K1 (mitogen-activated protein kinase kinase kinase 1): 46,XY partial gonadal dysgenesis (ORPHA:251510, very frequent)
- BMP15 (bone morphogenetic protein 15): 46,XX gonadal dysgenesis (ORPHA:243, very frequent)
- NUP107 (nucleoporin 107): 46,XX gonadal dysgenesis (ORPHA:243, very frequent)
- CDH23 (cadherin related 23): TSH-secreting pituitary adenoma (ORPHA:91347, occasional)
- FOXL2 (forkhead box L2): blepharophimosis, ptosis, and epicanthus inversus syndrome (OMIM:110100)
- TEX11 (testis expressed 11): Male infertility with azoospermia or oligozoospermia due to single gene mutation (ORPHA:399805, very frequent)
- MSH4 (mutS homolog 4): 46,XX gonadal dysgenesis (ORPHA:243, very frequent)
- MEIOB (meiosis specific with OB-fold): Male infertility with azoospermia or oligozoospermia due to single gene mutation (ORPHA:399805, very frequent)
- VAMP7 (vesicle associated membrane protein 7): 46,XY partial gonadal dysgenesis (ORPHA:251510, very frequent)
- FSHR (follicle stimulating hormone receptor): Ovarian hyperstimulation syndrome (ORPHA:64739, very frequent); 46,XX gonadal dysgenesis (ORPHA:243, very frequent); ovarian dysgenesis 1 (OMIM:233300)
- CATIP (ciliogenesis associated TTC17 interacting protein): Male infertility with azoospermia or oligozoospermia due to single gene mutation (ORPHA:399805, very frequent)
- RNF212 (ring finger protein 212): Male infertility with azoospermia or oligozoospermia due to single gene mutation (ORPHA:399805, very frequent)
- SYCP3 (synaptonemal complex protein 3): Male infertility with azoospermia or oligozoospermia due to single gene mutation (ORPHA:399805, very frequent)
- LARS2 (leucyl-tRNA synthetase 2, mitochondrial): Perrault syndrome 4 (OMIM:615300, 10/11)
- RPL10L (ribosomal protein L10 like): Male infertility with azoospermia or oligozoospermia due to single gene mutation (ORPHA:399805, very frequent)
- WWOX (WW domain containing oxidoreductase): 46,XY partial gonadal dysgenesis (ORPHA:251510, very frequent)
- NR5A1 (nuclear receptor subfamily 5 group A member 1): 46,XX gonadal dysgenesis (ORPHA:243, very frequent); 46,XY partial gonadal dysgenesis (ORPHA:251510, very frequent); Male infertility with azoospermia or oligozoospermia due to single gene mutation (ORPHA:399805, very frequent)
- DHX37 (DEAH-box helicase 37): 46,XY partial gonadal dysgenesis (ORPHA:251510, very frequent)
- ESR1 (estrogen receptor 1): Estrogen resistance syndrome (ORPHA:785, very frequent)
- SPAG17 (sperm associated antigen 17): Male infertility with azoospermia or oligozoospermia due to single gene mutation (ORPHA:399805, very frequent)
- XRCC2 (X-ray repair cross complementing 2): Male infertility with azoospermia or oligozoospermia due to single gene mutation (ORPHA:399805, very frequent)
- STAG3 (STAG3 cohesin complex component): Male infertility with azoospermia or oligozoospermia due to single gene mutation (ORPHA:399805, very frequent)
- SPINK2 (serine peptidase inhibitor Kazal type 2): Male infertility with azoospermia or oligozoospermia due to single gene mutation (ORPHA:399805, very frequent)
- PDHA2 (pyruvate dehydrogenase E1 subunit alpha 2): Male infertility with azoospermia or oligozoospermia due to single gene mutation (ORPHA:399805, very frequent)
- CCDC34 (coiled-coil domain containing 34): Male infertility with azoospermia or oligozoospermia due to single gene mutation (ORPHA:399805, very frequent)

Further genes annotated to more specific terms (32):
LHB, KASH5, RBSN, DIAPH2, KISS1R, AR, FGD1, GDF9, SLC30A7, CBX2, FKBP6, SPATA22, MCM9, C14orf39, MCM8, HROB, DAP3, ERCC6, FSHB, PPP2R3C, CNBP, CLPP, CYB5A, MGA, ESR2,
CYP11A1, TP63, SYCP2L, NSMCE2, HFM1, BMPR1B, POR
